microRNA: gga-miR-6662-3p
Species: Gallus gallus
Database: miRDB v6.0
Method: targets predicted by MirTarget, scored from 50 to 100; a score above 80 is most likely real

Predicted targets, score 80 to 90 (9):
ANTXR2, CRIPT, DIAPH2, HMGCLL1, MXI1, RHOBTB1, SH3BP2, TK2, TNPO1

Predicted targets, score 90 to 100 (1):
- MAP3K5 (mitogen-activated protein kinase kinase kinase 5)

Transcript models since retired from RefSeq, score 80 or more (9):
- XM_015285788
- XM_015284901
- XM_015285787
- XM_015285785
- XM_015285786
- XM_015290817
- XM_015288129
- XM_015288651
- XM_015285789
